# RNA 7-methylguanosine cap binding

Organism: Nakaseomyces glabratus CBS 138
Source: Gene Ontology annotations
Aspect: molecular function
Evidence codes: IEA electronic annotation

Binding to a 7-methylguanosine group added cotranscriptionally to the 5' end of RNA molecules transcribed by polymerase II.

Genes annotated directly (2):
- CAGL0C03113g: enables, IEA
- CAGL0L04598g: enables, IEA

Identifier: GO:0000340
Synonyms: RNA m7G cap binding
Parent terms: is a RNA cap binding
